microRNA set: rhythmic excitation (GO:0043179)
Species: Mus musculus
Database: miEAA, GO Annotations indirect mature

microRNAs (1):
mmu-miR-105
